Organism: Homo sapiens
Source: Rat Genome Database disease ontology annotations
Evidence codes: IAGP association of genotype and phenotype

Genes annotated directly (1):
- BLK (BLK proto-oncogene, Src family tyrosine kinase): IAGP from ClinVar; IAGP from OMIM; IAGP from ClinVar PMID:18204098; 2 more

Disease: maturity-onset diabetes of the young type 11
A maturity-onset diabetes of the young that has material basis in heterozygous mutation in the BLK gene on chromosome 8p23-p22.
Identifier: DOID:0111109
Synonyms: BLK-related condition; MODY11
Parent terms: is a maturity-onset diabetes of the young
